WHO Grade II Glioma
Homo sapiens, DisGeNET, all sources

UMLS: C4330050
Class: Neoplastic Process

Score below 0.1, mostly text-mined (11):
IDH1, ANGPT2, CD40, CSF2, IDH2, IGFBP3, LAMA4, LAMC2, MGMT, SLC12A2, NR2F2
